double-strand break repair via homologous recombination
Macaca mulatta, Gene Ontology annotations

The error-free repair of a double-strand break in DNA in which the broken DNA molecule is repaired using homologous sequences. A strand in the broken DNA searches for a homologous region in an intact chromosome to serve as the template for DNA synthesis. The restoration of two intact DNA molecules results in the exchange, reciprocal or nonreciprocal, of genetic material between the intact DNA molecule and the broken DNA molecule.

Identifier: GO:0000724
Synonyms: HDR; homologous recombinational repair; homology-directed repair; HRR; Rad51-dependent recombinational repair; Rhp51-dependent recombinational repair
Parent terms: is a recombinational repair; is a double-strand break repair
Child terms with annotated genes: double-strand break repair via break-induced replication (12); double-strand break repair via synthesis-dependent strand annealing (10); replication-born double-strand break repair via sister chromatid exchange (4)
Aspect: biological process
Evidence codes: IBA biological aspect of ancestor; IEA electronic annotation

Genes annotated directly: involved in, IBA (16):
- LOC100427418 (uncharacterized LOC100427418)
- SMC6 (structural maintenance of chromosomes 6)
- RECQL5 (RecQ like helicase 5)
- PPP4C (protein phosphatase 4 catalytic subunit)
- A0A5F7ZUD2
- FBH1 (F-box DNA helicase 1)
- NSMCE1 (NSE1 homolog, SMC5-SMC6 complex component)
- F7DM39
- ZSWIM7 (zinc finger SWIM-type containing 7)
- RECQL (RecQ like helicase)
- SEM1 (SEM1 26S proteasome subunit)
- REV3L (REV3 like, DNA directed polymerase zeta catalytic subunit)
- RPA1 (replication protein A1)
- SMC5 (structural maintenance of chromosomes 5)
- ANKLE1 (ankyrin repeat and LEM domain containing 1)
- WRN (WRN RecQ like helicase)

Genes annotated directly: involved in, IEA; IBA (7):
RAD51AP1, SFR1, PALB2, HELLS, NABP1, NSMCE2, MCM8

Genes annotated directly: involved in, IEA (34):
INIP, RNF169, NUCKS1, TOPBP1, RAD51C, AP5S1, RFWD3, POLL, POLN, ZFYVE26, SLX4, CHD4, INO80, SAMHD1, XRCC3, ASTE1, EPC1, RMI2, YY1, MBTD1, ATM, RBBP8, INTS3, RAD54L, FAN1,
RAD50, HELQ, BRD9, HTATSF1, ZMYND8, RAD51, TOP3A, AP5Z1, PSMD14

Genes annotated directly: involved in, IBA; IEA (27):
- AUNIP (aurora kinase A and ninein interacting protein)
- BLM (BLM RecQ like helicase)
- BRCA1 (BRCA1 DNA repair associated)
- BRCA2 (BRCA2 DNA repair associated)
- ERCC4 (ERCC excision repair 4, endonuclease catalytic subunit)
- EXD2 (exonuclease 3'-5' domain containing 2)
- F6WB02
- F7AVA3
- GEN1 (GEN1 Holliday junction 5' flap endonuclease)
- KAT5 (lysine acetyltransferase 5)
- MCM9 (minichromosome maintenance 9 homologous recombination repair factor)
- MEIOB (meiosis specific with OB-fold)
- MMS22L (MMS22 like, DNA repair protein)
- MRE11 (MRE11 homolog, double strand break repair nuclease)
- NABP2 (nucleic acid binding protein 2)
- NBN (nibrin)
- RAD51B (RAD51 paralog B)
- RAD52 (RAD52 homolog, DNA repair protein)
- RAD54B (RAD54 homolog B)
- RMI1 (RecQ mediated genome instability 1)
- RNF138 (ring finger protein 138)
- RPA2 (replication protein A2)
- RPA3 (replication protein A3)
- SPIDR (scaffold protein involved in DNA repair)
- SWSAP1 (SWIM-type zinc finger 7 associated protein 1)
- TONSL (tonsoku like, DNA repair protein)
- XRCC2 (X-ray repair cross complementing 2)

Further genes annotated to more specific terms (17):
CDC45, CDC7, FANCB, FANCM, GINS2, GINS4, MCM2, MCM3, MCM4, MCM5, MCM6, MCM7, MCMDC2, MUS81, NIPBL, RAD21, RAD21L1
